Organism: Homo sapiens
Source: miEAA, NPInter mature

microRNAs (142):
hsa-miR-302a-3p, hsa-miR-1972, hsa-miR-520a-3p, hsa-miR-660-5p, hsa-miR-3138, hsa-miR-20b-3p, hsa-miR-200a-3p, hsa-miR-944, hsa-miR-205-3p, hsa-miR-548b-3p, hsa-miR-361-3p, hsa-miR-1252-5p, hsa-miR-1183, hsa-miR-548e-3p, hsa-miR-452-3p, hsa-miR-130b-3p, hsa-miR-367-3p, hsa-miR-23a-3p, hsa-miR-1208, hsa-miR-802, hsa-miR-4291, hsa-miR-301a-3p, hsa-miR-200b-3p, hsa-miR-519a-3p, hsa-miR-548s,
hsa-miR-223-3p, hsa-miR-576-3p, hsa-miR-30b-3p, hsa-miR-520e-3p, hsa-miR-638, hsa-miR-320e, hsa-miR-192-3p, hsa-miR-4295, hsa-miR-1323, hsa-miR-23b-3p, hsa-miR-516b-3p, hsa-miR-580-3p, hsa-miR-363-3p, hsa-miR-606, hsa-miR-4253, hsa-miR-138-2-3p, hsa-miR-143-3p, hsa-miR-30c-1-3p, hsa-miR-502-3p, hsa-miR-561-3p, hsa-miR-500a-3p, hsa-miR-520d-3p, hsa-miR-581, hsa-miR-454-3p, hsa-miR-136-3p,
hsa-miR-373-3p, hsa-miR-498-5p, hsa-miR-132-3p, hsa-miR-624-3p, hsa-miR-519c-3p, hsa-miR-381-3p, hsa-miR-362-3p, hsa-miR-133a-3p, hsa-miR-548a-3p, hsa-miR-590-3p, hsa-miR-548o-3p, hsa-miR-1207-3p, hsa-miR-3137, hsa-miR-1193, hsa-miR-573, hsa-miR-30d-3p, hsa-miR-195-3p, hsa-miR-300, hsa-miR-153-3p, hsa-miR-4272, hsa-miR-302d-3p, hsa-miR-92a-1-5p, hsa-miR-92b-3p, hsa-miR-20a-3p, hsa-miR-548t-5p,
hsa-miR-1911-3p, hsa-miR-222-3p, hsa-miR-200c-3p, hsa-miR-101-3p, hsa-miR-302b-3p, hsa-miR-19b-1-5p, hsa-miR-630, hsa-miR-106a-3p, hsa-miR-548f-3p, hsa-miR-141-3p, hsa-miR-582-3p, hsa-miR-217-5p, hsa-miR-26b-3p, hsa-miR-374a-3p, hsa-miR-493-3p, hsa-miR-106b-3p, hsa-miR-221-3p, hsa-miR-589-3p, hsa-miR-429, hsa-miR-2113, hsa-miR-526b-3p, hsa-miR-646, hsa-miR-212-3p, hsa-miR-301b-3p, hsa-miR-302e,
hsa-miR-500b-5p, hsa-miR-372-3p, hsa-miR-30e-3p, hsa-miR-19b-2-5p, hsa-miR-3125, hsa-miR-130a-3p, hsa-miR-144-3p, hsa-miR-548g-3p, hsa-miR-3666, hsa-miR-133b, hsa-miR-4465, hsa-miR-1297, hsa-miR-17-3p, hsa-miR-1290, hsa-miR-519b-3p, hsa-miR-1299, hsa-miR-25-3p, hsa-miR-885-3p, hsa-miR-519d-3p, hsa-miR-591, hsa-miR-26a-2-3p, hsa-miR-496, hsa-miR-30a-3p, hsa-miR-520c-3p, hsa-miR-497-3p,
hsa-miR-615-3p, hsa-miR-1279, hsa-miR-93-3p, hsa-miR-105-3p, hsa-miR-302c-3p, hsa-miR-376c-3p, hsa-miR-32-3p, hsa-miR-4251, hsa-miR-524-3p, hsa-miR-6807-3p, hsa-miR-621, hsa-miR-1283, hsa-miR-548c-3p, hsa-miR-520b-3p, hsa-miR-3117-3p, hsa-miR-577, hsa-miR-16-1-3p

microRNA set: MIER3
